distal arthrogryposis type 2B2
Homo sapiens, Alliance of Genome Resources disease annotations

A distal arthrogryposis type 2B that has material basis in heterozygous mutation in the TNNT3 gene on chromosome 11p15.5.

Identifier: DOID:0111601
Synonyms: DA2B2; TNNT3-RELATED CONDITION
Parent terms: is a autosomal dominant disease; is a distal arthrogryposis type 2B
Evidence codes: IAGP association of genotype and phenotype

Associated genes (1):
- TNNT3 (troponin T3, fast skeletal type): implicated, IAGP
